GO term: positive regulation of complement-dependent cytotoxicity
Species: Sus scrofa
Database: Gene Ontology annotations
Description: Any process that activates or increases the frequency, rate or extent of complement-dependent cytotoxicity.
Identifier: GO:1903661
Synonyms: up regulation of complement-dependent cytotoxicity; up-regulation of complement-dependent cytotoxicity; upregulation of complement-dependent cytotoxicity
Parent terms: is a positive regulation of cell killing; is a regulation of complement-dependent cytotoxicity
Regulates: positively regulates complement-dependent cytotoxicity
Aspect: biological process
Evidence codes: IMP mutant phenotype

Genes annotated directly (1):
- FOXO1 (forkhead box O1): involved in, IMP (has input CLDN5; occurs in endothelial cell of vascular tree) PMID:24280217
